Organism: Rattus norvegicus
Source: Gene Ontology annotations
Aspect: cellular component
Evidence codes: IBA biological aspect of ancestor

Genes annotated directly (2):
- Sgta (small glutamine rich tetratricopeptide repeat co-chaperone alpha): part of, IBA
- Sgtb (small glutamine rich tetratricopeptide repeat co-chaperone beta): part of, IBA

GO term: TRC complex
A protein complex found in yeast that contains GET4, MDY2 (GET5), SGT2, and at least two heat shock proteins, HSP104 and YBR137W. The TRC complex transfers tail-anchored (TA) proteins to GET3 for targeting to the endoplasmic reticulum membrane.
Identifier: GO:0072380
Synonyms: TMD recognition complex
Parent terms: is a ER membrane insertion complex
